Organism: Saccharomyces cerevisiae S288C
Source: Saccharomyces Genome Database phenotype annotations

Genes whose perturbation gives this phenotype (1):
- YBL036C (pyridoxal phosphate homeostasis protein): null, classical genetics, glucose PMID:37451483

Phenotype: chemical compound accumulation: increased (pyridoxamine)
Parent terms: is a chemical compound accumulation: increased
